# SPAG9

Organism: Homo sapiens
Source: Harmonizome dataset NURSA Protein-Protein Interactions
Set type: interacting protein
Association: protein-protein associations by co-occurrence of proteins in complexes recovered using IP-MS
Measurement: protein complex by immuno-precipitation followed by mass spectrometry

sperm associated antigen 9. This gene encodes a member of the cancer testis antigen gene family. The encoded protein functions as a scaffold protein that structurally organizes mitogen-activated protein kinases and mediates c-Jun-terminal kinase signaling. This protein also binds to kinesin-1 and may be involved in microtubule-based membrane transport. This protein may play a role in tumor growth and development. Alternate splicing results in multiple transcript variants. [provided by RefSeq, Oct 2011] (NCBI Entrez Gene Database, 9043)

Genes (7):
MAPK8IP3, H2BC3, SNW1, AASDH, SAAL1, PTPN1, TMEM200A

Link: http://www.ncbi.nlm.nih.gov/gene/9043
